AVDR
Caenorhabditis elegans, Alliance of Genome Resources curated wild-type expression

Ventral cord interneuron, synapses onto VA, DA, AS motorneurons; formerly called delta.

Identifier: WBbt:0003865
Parent terms: is a lateral ganglion right neuron; is a head neuron; is a AVD; is a embryonic cell

Genes expressed here (62):
- glr-2 (Glutamate receptor 2): (Nematoda Life Stage, in situ reporter) PMID:15371514; (Nematoda Life Stage, in situ reporter) PMID:11222641; 1 more
- rig-5 (Ig-like domain-containing protein): (Nematoda Life Stage, in situ reporter) PMID:19341471
- ceh-18 (Homeobox protein ceh-18;POU domain protein): (L4 larva Ce, in situ reporter) PMID:32814896
- lgc-35 (Gamma-aminobutyric acid receptor subunit beta): (Nematoda Life Stage, in situ reporter) PMID:25673867
- inx-6 (Innexin-6): (Nematoda Life Stage, in situ reporter) PMID:19621339
- nsy-7 (Transcription factor nsy-7): (L4 larva Ce, in situ reporter) PMID:32814896
- frpr-16 (G-protein coupled receptors family 1 profile domain-containing protein): (Nematoda Life Stage, in situ reporter) PMID:34465863
- rab-6.1 (Ras-related protein rab-6.1): (Nematoda Life Stage, in situ reporter) PMID:26891225
- ceh-44 (Homeobox protein cut-like ceh-44): (L4 larva Ce, expression assay) PMID:32814896
- glr-4 (GLutamate Receptor family (AMPA)): (Nematoda Life Stage, in situ reporter) PMID:33378642
- cfi-1 (AT-rich interactive domain-containing protein cfi-1): (Nematoda Life Stage, immunohistochemistry) PMID:11959845
- rig-1 (neuRonal IGCAM): (Nematoda Life Stage, in situ reporter) PMID:19341471
- add-1 (Adducin-related protein 1;Class II aldolase/adducin N-terminal domain-containing protein): (Nematoda Life Stage, in situ reporter) PMID:22307086
- ceh-21 (Homeobox protein ceh-21): (L4 larva Ce, in situ reporter) PMID:32814896
- egl-3 (Neuroendocrine convertase 2): (Nematoda Life Stage, immunohistochemistry) PMID:11717360
- cam-1 (Tyrosine-protein kinase receptor cam-1): (Nematoda Life Stage, in situ reporter) PMID:10556063
- sax-3 (Protein sax-3): (Nematoda Life Stage, in situ reporter) PMID:33378642; (Nematoda Life Stage, in situ reporter) PMID:9458046
- deg-1 (Degenerin deg-1): (Nematoda Life Stage, in situ reporter) PMID:8994058
- unc-7 (Innexin;Innexin unc-7): (Nematoda Life Stage, in situ reporter) PMID:19621339
- ceh-88 (Homeobox domain-containing protein): (L4 larva Ce, in situ reporter) PMID:32814896
- cho-1 (High-affinity choline transporter 1): (Nematoda Life Stage, in situ reporter) PMID:26705699
- unc-103 (Cyclic nucleotide-binding domain-containing protein;Potassium voltage-gated channel unc-103): (Nematoda Life Stage, in situ reporter) PMID:12684455; (Nematoda Life Stage, in situ reporter) PMID:16399684
- ceh-82 (Homeobox domain-containing protein): (L4 larva Ce, in situ reporter) PMID:32814896
- vab-3 (Paired box protein 6 homolog): (L4 larva Ce, in situ reporter) PMID:32814896
- grld-1 (RRM domain-containing protein): (Nematoda Life Stage, in situ reporter) PMID:21037582
- kel-8 (BACK domain-containing protein;BTB domain-containing protein;Kelch-like protein 8): (Nematoda Life Stage, in situ reporter) PMID:16394099
- pdf-2 (Pigment dispersing factor homolog pdf-2): (Nematoda Life Stage, in situ reporter) PMID:19686386
- ceh-89 (Homeodomain-only protein): (L4 larva Ce, expression assay) PMID:32814896
- unc-17 (Vesicular acetylcholine transporter unc-17): (Nematoda Life Stage, in situ reporter) PMID:26705699
- glc-3 (Ig-like domain-containing protein): (Nematoda Life Stage, in situ reporter) PMID:33378642
- ceh-100 (Homeobox domain-containing protein): (L4 larva Ce, expression assay) PMID:32814896
- ace-2 (Carboxylic ester hydrolase): (Nematoda Life Stage, in situ reporter) PMID:26705699
- pdfr-1 (Calcitonin receptor-like protein 1): (Nematoda Life Stage, in situ reporter) PMID:23143519
- gur-3 (Gustatory receptor family protein 3): (Nematoda Life Stage, in situ reporter) PMID:25640076
- glr-1 (Glutamate receptor 1): (Nematoda Life Stage, in situ reporter) PMID:7477293; (Nematoda Life Stage, in situ reporter) PMID:33378642; 1 more
- tol-1 (TIR domain-containing protein): (Nematoda Life Stage, in situ reporter) PMID:11516642
- tab-1 (Homeobox domain-containing protein): (L4 larva Ce, expression assay) PMID:32814896
- acr-5 (Acetylcholine receptor subunit alpha-type acr-5): (Nematoda Life Stage, in situ reporter) PMID:33378642
- grk-2 (G protein-coupled receptor kinase 2): (Nematoda Life Stage, in situ reporter) PMID:28968387
- frpr-1 (putative G-protein coupled receptor frpr-1): (Nematoda Life Stage, in situ reporter) PMID:34741504
- unc-3 (Transcription factor unc-3): (Nematoda Life Stage, in situ reporter) PMID:26705699
- ceh-30 (Homeobox protein ceh-30): (L4 larva Ce, in situ reporter) PMID:32814896
- lin-11 (Protein lin-11): (L4 larva Ce, expression assay) PMID:32814896
- ceh-39 (Homeobox protein ceh-39): (L4 larva Ce, in situ reporter) PMID:32814896
- unc-42 (Homeobox protein unc-42): (Nematoda Life Stage, in situ reporter) PMID:26705699; (Nematoda Life Stage, expression assay) PMID:34165428; 2 more
- ast-1 (Transcription factor ast-1): (Nematoda Life Stage, in situ reporter) PMID:16584723
- magi-1 (Guanylate kinase;Membrane-associated guanylate kinase, WW and PDZ domain-containing protein 2;PDZ domain-containing protein): (Nematoda Life Stage, immunohistochemistry) PMID:19242552; (Nematoda Life Stage, in situ reporter) PMID:19551147
- lin-41 (Protein lin-41): (Nematoda Life Stage, expression assay) PMID:35622497
- zag-1 (Zinc finger E-box-binding homeobox protein zag-1): (L4 larva Ce, in situ reporter) PMID:32814896; (Nematoda Life Stage, in situ reporter) PMID:30291162
- nmr-2 (Ionotropic glutamate receptor C-terminal domain-containing protein;PBPe domain-containing protein): (Nematoda Life Stage, in situ reporter) PMID:11222641
- nmr-1 (LITAF domain-containing protein): (Nematoda Life Stage, in situ reporter) PMID:33378642; (Nematoda Life Stage, in situ reporter) PMID:11222641; 1 more
- unc-8 (Degenerin unc-8): (Nematoda Life Stage, in situ reporter) PMID:9010209
- srg-32 (Serpentine receptor class gamma): (Nematoda Life Stage, in situ reporter) PMID:29293491; (Nematoda Life Stage, in situ reporter) PMID:33378642
- exc-7 (RRM domain-containing protein): (newly molted young adult hermaphrodite Ce, expression assay) PMID:32550450
- unc-9 (Innexin;Innexin unc-9): (Nematoda Life Stage, in situ reporter) PMID:19621339
- ceh-74 (Homeobox domain-containing protein): (L4 larva Ce, in situ reporter) PMID:32814896
- glr-5 (GLutamate Receptor family (AMPA)): (Nematoda Life Stage, in situ reporter) PMID:11222641
- ceh-48 (One cut domain family member): (L4 larva Ce, in situ reporter) PMID:32814896
- ceh-58 (Homeobox domain-containing protein): (L4 larva Ce, expression assay) PMID:32814896
- cank-26 (Cilia- and flagella-associated protein 157): (Nematoda Life Stage, in situ reporter) PMID:15693946
- ceh-38 (Homeobox protein ceh-38;One cut domain family member): (L4 larva Ce, in situ reporter) PMID:32814896
- ceh-41 (Homeobox domain-containing protein): (L4 larva Ce, in situ reporter) PMID:32814896
